Gene list: TG(18:0/22:4(7Z,10Z,13Z,16Z)/22:4(7Z,10Z,13Z,16Z))
Species: Homo sapiens
Database: Harmonizome dataset HMDB Metabolites of Enzymes
Link: http://www.hmdb.ca/metabolites/HMDB45253
Set type: metabolite
Association: protein-metabolite associations by manual literature curation
Measurement: association by literature curation

Genes (34):
APOA1, APOA4, APOA5, APOB, APOC3, APOE, CD36, CEL, CES1, CETP, CPT1A, CPT1B, CPT2, DGAT1, DGAT2, LIPA, LIPC, LIPE, LIPF, LIPG, LPL, MGLL, MOGAT1, MOGAT2, MOGAT3,
MTTP, P4HB, PLB1, PNLIP, PNLIPRP1, PNLIPRP2, PNPLA3, PNPLA4, SLC27A1
